PMC4557935-pone.0137461.s002.xlsx-Targets Of Down-Regulated miRNA-Unnamed 1
Homo sapiens, Enrichr library Rummagene signatures

Study: PMC4557935
Set type: gene sets mined from supplementary tables of open-access papers
Resource: https://rummagene.com/

Labelled down (17):
FBXO11, TRAK2, PPP1CB, RALBP1, ALCAM, KLF4, UBE2D3, ADAM17, DYNLL2, GAP43, NPTN, ARL8B, YWHAB, SNX27, CDKN1B, MAF1, GPI
